Organism: Drosophila melanogaster
Source: Gene Ontology annotations
Aspect: biological process
Evidence codes: IEA electronic annotation

Genes annotated directly (1):
- mys (myospheroid): involved in, IEA

Further genes annotated to more specific terms (50):
- sd (scalloped)
- Lasp (lasp)
- rols (rolling pebbles)
- Zasp66 (Z band alternatively spliced PDZ-motif protein 66)
- hts (hu li tai shao)
- mask (multiple ankyrin repeats single KH domain)
- Zasp52 (Z band alternatively spliced PDZ-motif protein 52)
- CG3894 (uncharacterized protein)
- flr (flare)
- Act88F (Actin 88F)
- l(2)efl (lethal (2) essential for life)
- Mlc2 (Myosin light chain 2)
- bt (bent)
- Col4a1 (Collagen type IV alpha 1)
- Mical (Molecule interacting with CasL)
- tw (twisted)
- DAAM (Dishevelled Associated Activator of Morphogenesis)
- fln (flightin)
- ball (ballchen)
- LanB1 (LanB1)
- rhea (rhea)
- Dg (Dystroglycan)
- how (held out wings)
- up (upheld)
- fliI (flightless I)
- if (inflated)
- sls (sallimus)
- cher (cheerio)
- zormin (zormin)
- Obsc (Obscurin)
- Mlp84B (Muscle LIM protein at 84B)
- C3G (C3G guanyl-nucleotide exchange factor)
- Actn (alpha actinin)
- Scgdelta (Sarcoglycan delta)
- dia (diaphanous)
- zip (zipper)
- tmod (tropomodulin)
- kon (kon-tiki)
- Mhc (Myosin heavy chain)
- Prm (Paramyosin)
- spdi (split discs)
- Bsg (Basigin)
- rt (rotated abdomen)
- tn (thin)
- bru1 (bruno 1)
- wupA (wings up A)
- robo3 (roundabout 3)
- CanB2 (Calcineurin B2)
- Zasp67 (Z band alternatively spliced PDZ-motif protein 67)
- MnM (myomesin and myosin binding protein)

GO term: striated muscle cell development
The process whose specific outcome is the progression of a striated muscle cell over time, from its formation to the mature structure. Striated muscle cells contain fibers that are divided by transverse bands into striations, and cardiac and skeletal muscle are types of striated muscle.
Identifier: GO:0055002
Parent terms: is a muscle cell development; part of striated muscle cell differentiation
Child terms with annotated genes: myofibril assembly (48); cardiac muscle cell development (3)
